# Neutrophils, Skin

Organism: Mus musculus
Source: singleCellBase
Tissue: Skin

Markers, PMID 30552023 (2):
Cxcr2, G0s2

Markers, PMID 31213601 (3):
Itgam, Ly6c1, Ly6g

Markers, PMID 31350177 (2):
- Itgam (integrin alpha M)
- Ly6g (lymphocyte antigen 6 family member G)

Markers, PMID 32531238 (1):
Ly6g

Papers: Successful Anti-PD-1 Cancer Immunotherapy Requires T Cell-Dendritic Cell Crosstalk Involving the Cytokines IFN-g and IL-12 | Fcmr regulates mononuclear phagocyte control of anti-tumor immunity | Treg cells promote the SREBP1-dependent metabolic fitness of tumor-promoting macrophages via repression of CD8+ T cell- derived interferon-gamma | Macrophage Subpopulation Dynamics Shift following Intravenous Infusion of Mesenchymal Stromal Cells
